Map2k4
Mus musculus, miEAA, miRTarBase mature

microRNAs (4):
mmu-miR-136-5p, mmu-miR-26a-5p, mmu-miR-92a-3p, mmu-miR-758-3p
